p35
Homo sapiens, Harmonizome dataset GeneRIF Biological Term Annotations

Set type: biological term
Association: gene-biological term associations from literature-supported statements describing functions of genes
Measurement: association by literature curation

Genes (21):
CDK5R1, CCND1, CDK5R2, EGR1, IRF8, CDCA5, TP53, SDC1, IL12B, IRF1, CDH1, IL23A, CD74, IL12A, CDK5, CCL7, ICAM1, BDNF, LMTK1, MAPT, CAPN1
